Gene set: condensed nuclear chromosome, centromeric region (GO:0000780)
Species: Saccharomyces cerevisiae
Database: YeastEnrichr library GO Cellular Component 2018
Set type: genes annotated to a Gene Ontology cellular component

Genes (45):
- AFT1 (DNA-binding transcription factor AFT1)
- BIK1 (Bik1p)
- BIR1 (survivin)
- BUB1 (protein kinase BUB1)
- BUB3 (Bub3p)
- CBF2 (Cbf2p)
- CEP3 (Cep3p)
- CIN8 (kinesin motor protein CIN8)
- CSE4 (centromeric DNA-binding histone H3-like protein CSE4)
- CSM1 (Csm1p)
- CTF13 (Ctf13p)
- CTF19 (Ctf19p)
- CTF3 (Ctf3p)
- FIN1 (Fin1p)
- GLC7 (type 1 serine/threonine-protein phosphatase catalytic subunit GLC7)
- IPL1 (aurora kinase)
- KAR9 (Kar9p)
- KRE28 (Kre28p)
- MAD1 (coiled-coil domain-containing protein MAD1)
- MAD2 (spindle checkpoint protein MAD2)
- MAD3 (Mad3p)
- MAM1 (Mam1p)
- MCM16 (Mcm16p)
- MCM21 (Mcm21p)
- MCM22 (Mcm22p)
- MIF2 (Mif2p)
- MPS1 (serine/threonine/tyrosine protein kinase MPS1)
- NDC80 (kinetochore-associated Ndc80 complex subunit NDC80)
- NUF2 (kinetochore-associated Ndc80 complex subunit NUF2)
- OKP1 (Okp1p)
- PLC1 (phosphatidylinositol phospholipase C)
- PPH22 (phosphoprotein phosphatase 2A catalytic subunit PPH22)
- REC8 (Rec8p)
- RTS1 (protein phosphatase 2A regulatory subunit RTS1)
- SCM3 (Scm3p)
- SGO1 (Sgo1p)
- SLK19 (Slk19p)
- SLX8 (SUMO-targeted ubiquitin ligase complex subunit SLX8)
- SPC105 (kinetochore-microtubule binding complex subunit SPC105)
- SPC24 (kinetochore-associated Ndc80 complex subunit SPC24)
- SPC25 (kinetochore-associated Ndc80 complex subunit SPC25)
- SPO13 (Spo13p)
- STU2 (Stu2p)
- ULS1 (translocase ULS1)
- YBP2 (Ybp2p)
